Organism: Schizosaccharomyces pombe
Source: PomBase single-locus phenotype annotations

Genes whose perturbation gives this phenotype (7):
- taz1 (telomere length regulator): taz1delta (deletion, Chromatin immunoprecipitation experiment) PMID:17289569
- clr4 (histone lysine H3-K9 methyltransferase (Suv39) Clr4): clr4delta (deletion, Chromatin immunoprecipitation experiment) PMID:22474355; clr4delta (deletion, Chromatin immunoprecipitation experiment) PMID:15372076
- fft3 (protein Fft3): fft3delta (deletion, Chromatin immunoprecipitation experiment) PMID:25798942
- bub1 (protein kinase Bub1): bub1delta (deletion, Chromatin immunoprecipitation experiment) PMID:26804021
- ccq1 (shelterin complex HEAT repeat subunit Ccq1): ccq1delta (deletion, Chromatin immunoprecipitation experiment) PMID:17289569
- rpt4 (proteasome regulatory subunit Rpt4): rpt4-1 (amino_acid_mutation, Not assayed or wild type, Chromatin immunoprecipitation experiment) PMID:29214404
- swi6 (heterochromatin (HP1) family chromodomain protein Swi6): swi6delta (deletion, Co-immunoprecipitation experiment) PMID:22474355; swi6delta (deletion, Chromatin immunoprecipitation experiment) PMID:17289569

Further genes annotated to more specific terms (15):
- lem2 (LEM domain nuclear inner membrane protein Heh1/Lem2)
- pol1 (DNA-directed DNA polymerase alpha catalytic subunit POL1)
- abo1 (ATPase histone chaperone Abo1)
- set2 (histone lysine H3-K36 methyltransferase Set2)
- spt16 (histone H2A-H2B chaperone, FACT complex subunit Spt16)
- dcr1 (dicer)
- pob3 (histone H2A-H2B chaperone, FACT complex subunit Pob3)
- dri1 (RNA-binding protein involved in heterochromatin assembly Dri1)
- SPOM_SPAC4H3.06 (uncharacterized protein)
- ssb1 (DNA replication factor A subunit Ssb1)
- cul4 (CLRC complex subunit, cullin 4)
- lsd1 (histone demethylase SWIRM1)
- tor1 (TORC2 serine/threonine protein kinase Tor1)
- chp2 (heterochromatin (HP1) family chromodomain protein Chp2)
- mis4 (adherin Mis4)

Phenotype: decreased protein localization to subtelomeric heterochromatin
A cell phenotype the localization of a protein to heterochromatin in subtelomeric regions is decreased.
Identifier: FYPO:0005918
Synonyms: decreased protein localisation to subtelomeric heterochromatin; decreased protein localization to heterochromatin at subtelomere; reduced protein localization to subtelomeric heterochromatin
Parent terms: is a abnormal protein localization
Child terms with annotated genes: decreased protein localization to subtelomeric heterochromatin during vegetative growth (18); decreased protein localization to subtelomeric heterochromatin during horsetail movement (1)
